Relations of Homo sapiens OR52L1 in curated interaction databases, through Pathway Commons

OR52L1 interacts with ALX1 (IntAct/BioGRID) [PMID 32296183]; RNF123 (BioGRID) [PMID 29676528].